Organism: Xenopus laevis
Source: Gene Ontology annotations
Aspect: biological process
Evidence codes: IDA direct assay; IEA electronic annotation

Genes annotated directly (2):
- dio1.L (deiodinase, iodothyronine type 1 L homeolog): acts upstream of or within, IDA PMID:16601143; IEA
- dio3.L (deiodinase, iodothyronine, type 3 L homeolog): acts upstream of or within, IDA PMID:8052658; IEA

GO term: thyroid hormone catabolic process
The chemical reactions and pathways resulting in the breakdown of any of the compounds secreted by the thyroid gland, largely thyroxine and triiodothyronine.
Identifier: GO:0042404
Synonyms: thyroid hormone breakdown; thyroid hormone catabolism; thyroid hormone degradation
Parent terms: is a phenol-containing compound catabolic process; is a modified amino acid catabolic process; is a thyroid hormone metabolic process; is a hormone catabolic process
